microRNA set: TTC28
Species: Homo sapiens
Database: miEAA, NPInter mature

microRNAs (2):
- hsa-miR-182-3p
- hsa-miR-378a-5p
